Organism: Homo sapiens
Source: Human Phenotype Ontology gene annotations

Genes with this phenotype in their diseases (7):
- ANKH (ANKH inorganic pyrophosphate transport regulator): craniometaphyseal dysplasia, autosomal dominant (OMIM:123000, 1/1)
- KAT5 (lysine acetyltransferase 5): neurodevelopmental disorder with dysmorphic facies, sleep disturbance, and brain abnormalities (OMIM:619103, 1/3)
- MTHFS (methenyltetrahydrofolate synthetase): neurodevelopmental disorder with microcephaly, epilepsy, and hypomyelination (OMIM:618367, 1/2)
- NCAPG2 (non-SMC condensin II complex subunit G2): Khan-Khan-Katsanis syndrome (OMIM:618460, 1/2)
- TAF4 (TATA-box binding protein associated factor 4): intellectual developmental disorder, autosomal dominant 73 (OMIM:620450, 1/1)
- TWIST2 (twist family bHLH transcription factor 2): Barber-Say syndrome (OMIM:209885, 2/12)
- YY1 (YY1 transcription factor): Gabriele de Vries syndrome (OMIM:617557, 1/7)

Phenotype: Epiblepharon
Redundant eyelid skin pressing the eyelashes against the cornea and/or conjunctiva.
Identifier: HP:0011225
Parent terms: is a Abnormal eyelid morphology
